microRNA set: pharyngeal arch artery morphogenesis (GO:0061626)
Species: Homo sapiens
Database: miEAA, GO Annotations indirect mature

microRNAs (260):
hsa-let-7b-5p, hsa-let-7i-5p, hsa-miR-1-3p, hsa-miR-100-3p, hsa-miR-100-5p, hsa-miR-103a-2-5p, hsa-miR-106b-5p, hsa-miR-1197, hsa-miR-1207-5p, hsa-miR-1231, hsa-miR-1237-3p, hsa-miR-124-3p, hsa-miR-1247-3p, hsa-miR-1253, hsa-miR-125b-1-3p, hsa-miR-1264, hsa-miR-1273h-5p, hsa-miR-1277-5p, hsa-miR-128-3p, hsa-miR-1281, hsa-miR-129-5p, hsa-miR-1297, hsa-miR-1304-3p, hsa-miR-130a-3p, hsa-miR-134-3p,
hsa-miR-1343-3p, hsa-miR-135a-5p, hsa-miR-135b-5p, hsa-miR-137-3p, hsa-miR-139-3p, hsa-miR-141-3p, hsa-miR-142-5p, hsa-miR-145-5p, hsa-miR-147b-3p, hsa-miR-148a-3p, hsa-miR-153-3p, hsa-miR-153-5p, hsa-miR-17-5p, hsa-miR-181a-5p, hsa-miR-181b-5p, hsa-miR-181c-5p, hsa-miR-181d-5p, hsa-miR-185-3p, hsa-miR-190a-3p, hsa-miR-192-5p, hsa-miR-193a-3p, hsa-miR-1976, hsa-miR-199a-5p, hsa-miR-199b-5p, hsa-miR-19a-3p,
hsa-miR-19b-3p, hsa-miR-200a-3p, hsa-miR-200c-3p, hsa-miR-203a-3p, hsa-miR-204-5p, hsa-miR-20a-5p, hsa-miR-20b-5p, hsa-miR-21-5p, hsa-miR-211-5p, hsa-miR-215-5p, hsa-miR-222-3p, hsa-miR-223-5p, hsa-miR-23a-3p, hsa-miR-23a-5p, hsa-miR-23b-5p, hsa-miR-25-3p, hsa-miR-26a-5p, hsa-miR-26b-5p, hsa-miR-27a-3p, hsa-miR-27b-3p, hsa-miR-296-3p, hsa-miR-299-5p, hsa-miR-29a-5p, hsa-miR-29b-1-5p, hsa-miR-29b-3p,
hsa-miR-302b-5p, hsa-miR-302c-3p, hsa-miR-302d-5p, hsa-miR-302f, hsa-miR-30b-3p, hsa-miR-30c-1-3p, hsa-miR-30c-2-3p, hsa-miR-3140-3p, hsa-miR-3151-5p, hsa-miR-3153, hsa-miR-3167, hsa-miR-3180-5p, hsa-miR-3192-3p, hsa-miR-32-5p, hsa-miR-335-5p, hsa-miR-34a-3p, hsa-miR-34c-3p, hsa-miR-3615, hsa-miR-3616-5p, hsa-miR-363-3p, hsa-miR-3661, hsa-miR-367-3p, hsa-miR-3679-3p, hsa-miR-3689a-3p, hsa-miR-3689b-3p,
hsa-miR-3689c, hsa-miR-3689d, hsa-miR-3690, hsa-miR-375-3p, hsa-miR-377-5p, hsa-miR-378a-3p, hsa-miR-378b, hsa-miR-378c, hsa-miR-378d, hsa-miR-378e, hsa-miR-378f, hsa-miR-378h, hsa-miR-378i, hsa-miR-381-5p, hsa-miR-3914, hsa-miR-3920, hsa-miR-3973, hsa-miR-410-3p, hsa-miR-422a, hsa-miR-4257, hsa-miR-4259, hsa-miR-4272, hsa-miR-4279, hsa-miR-4283, hsa-miR-4300,
hsa-miR-431-5p, hsa-miR-4425, hsa-miR-4436b-3p, hsa-miR-4446-5p, hsa-miR-4447, hsa-miR-4465, hsa-miR-4472, hsa-miR-4485-5p, hsa-miR-4489, hsa-miR-450b-3p, hsa-miR-452-5p, hsa-miR-4521, hsa-miR-455-3p, hsa-miR-4632-5p, hsa-miR-4643, hsa-miR-4656, hsa-miR-4676-3p, hsa-miR-4687-3p, hsa-miR-4693-5p, hsa-miR-4695-3p, hsa-miR-4713-3p, hsa-miR-4715-5p, hsa-miR-4716-5p, hsa-miR-4722-3p, hsa-miR-4746-3p,
hsa-miR-4747-3p, hsa-miR-4755-5p, hsa-miR-4762-3p, hsa-miR-4763-3p, hsa-miR-4772-3p, hsa-miR-4796-3p, hsa-miR-490-5p, hsa-miR-491-5p, hsa-miR-499a-3p, hsa-miR-499b-3p, hsa-miR-5006-3p, hsa-miR-5008-5p, hsa-miR-5009-5p, hsa-miR-5011-5p, hsa-miR-510-3p, hsa-miR-511-3p, hsa-miR-519d-3p, hsa-miR-520g-3p, hsa-miR-520h, hsa-miR-524-5p, hsa-miR-548az-5p, hsa-miR-548c-3p, hsa-miR-548l, hsa-miR-548n, hsa-miR-548t-5p,
hsa-miR-550b-3p, hsa-miR-5584-5p, hsa-miR-5585-3p, hsa-miR-5591-5p, hsa-miR-5692a, hsa-miR-573, hsa-miR-574-5p, hsa-miR-580-3p, hsa-miR-591, hsa-miR-6081, hsa-miR-6086, hsa-miR-6090, hsa-miR-6134, hsa-miR-6165, hsa-miR-619-3p, hsa-miR-619-5p, hsa-miR-623, hsa-miR-631, hsa-miR-638, hsa-miR-642a-3p, hsa-miR-642b-3p, hsa-miR-6506-5p, hsa-miR-6513-3p, hsa-miR-656-3p, hsa-miR-660-3p,
hsa-miR-6721-5p, hsa-miR-6726-5p, hsa-miR-6727-3p, hsa-miR-6733-5p, hsa-miR-6735-5p, hsa-miR-6736-3p, hsa-miR-6739-5p, hsa-miR-6742-3p, hsa-miR-6742-5p, hsa-miR-6747-3p, hsa-miR-6750-5p, hsa-miR-6770-5p, hsa-miR-6779-5p, hsa-miR-6780a-5p, hsa-miR-6783-3p, hsa-miR-6787-3p, hsa-miR-6788-5p, hsa-miR-6791-3p, hsa-miR-6796-5p, hsa-miR-6800-3p, hsa-miR-6802-3p, hsa-miR-6816-3p, hsa-miR-6822-5p, hsa-miR-6826-3p, hsa-miR-6827-5p,
hsa-miR-6829-3p, hsa-miR-6832-3p, hsa-miR-6847-5p, hsa-miR-6851-5p, hsa-miR-6852-5p, hsa-miR-6867-5p, hsa-miR-6879-5p, hsa-miR-6880-5p, hsa-miR-6890-3p, hsa-miR-7-5p, hsa-miR-7153-3p, hsa-miR-765, hsa-miR-766-5p, hsa-miR-769-3p, hsa-miR-7843-5p, hsa-miR-7847-3p, hsa-miR-7974, hsa-miR-8055, hsa-miR-8058, hsa-miR-8062, hsa-miR-8080, hsa-miR-8485, hsa-miR-873-5p, hsa-miR-876-5p, hsa-miR-885-3p,
hsa-miR-887-5p, hsa-miR-892c-3p, hsa-miR-9-3p, hsa-miR-9-5p, hsa-miR-920, hsa-miR-92a-3p, hsa-miR-92b-3p, hsa-miR-93-3p, hsa-miR-93-5p, hsa-miR-9500
